# chemosensory neuron

Organism: Drosophila melanogaster
Source: Alliance of Genome Resources curated wild-type expression

Any neuron that is capable of some detection of chemical stimulus that is part of sensory perception.

Genes expressed here (3):
- Poxn (Pox neuro): (pharate adult stage P9, in situ reporter) PMID:12421707; (pharate adult stage P15(ii), in situ reporter) PMID:12421707; 15 more
- Dll (Distal-less): (prepupal stage P4(ii), immunohistochemistry) PMID:26472170; (pharate adult stage P13, immunohistochemistry) PMID:26472170; 29 more
- lilli (lilliputian): (third instar larval stage, in situ reporter) PMID:12373781

Further genes annotated to more specific terms (253):
acj6, Aef1, AkhR, alka, amos, anox, ap, ato, ATP8B, bab1, CAP, CenB1A, ChAT, CNMaR, cpo, Dh44, DIP-delta, DIP-epsilon, DIP-eta, DIP-theta, dpr1, dpr10, dpr11, dpr12, dpr16,
dpr2, dpr3, dpr5, dpr6, dpr8, dpr9, Drl-2, dsx, Eaat2, Eip93F, elav, Fer1, for, fru, fuss, Galphaq, Gr10a, Gr21a, Gr22a, Gr22b, Gr22c, Gr22d, Gr22e, Gr22f, Gr23a,
Gr28a, Gr28b, Gr2a, Gr32a, Gr33a, Gr36b, Gr36c, Gr39a, Gr39b, Gr43a, Gr47b, Gr57a, Gr58b, Gr58c, Gr59a, Gr59b, Gr59c, Gr59d, Gr59e, Gr59f, Gr5a, Gr61a, Gr63a, Gr64a, Gr64b,
Gr64c, Gr64e, Gr64f, Gr66a, Gr68a, Gr77a, Gr89a, Gr93a, Gr93b, Gr93c, Gr93d, Gr94a, Gr97a, Gr9a, Gyc89Da, Gyc89Db, Ilp2, Ir100a, Ir10a, Ir11a, Ir20a, Ir21a, Ir25a, Ir31a, Ir41a,
Ir47a, Ir48b, Ir48c, Ir51b, Ir52a, Ir52b, Ir52c, Ir52d, Ir56a, Ir56b, Ir56c, Ir56d, Ir60b, Ir60c, Ir60d, Ir60e, Ir62a, Ir64a, Ir67a, Ir67b, Ir67c, Ir68a, Ir75a, Ir75d, Ir76a,
Ir76b, Ir7a, Ir7b, Ir7c, Ir7d, Ir7e, Ir7f, Ir7g, Ir84a, Ir8a, Ir92a, Ir93a, Ir94a, Ir94b, Ir94c, Ir94e, Ir94f, Ir94g, Ir94h, ktub, Lim3, Lkr, Lrp4, mtt, nan,
nompC, onecut, Or10a, Or13a, Or19a, Or19b, Or1a, Or22a, Or22b, Or22c, Or23a, Or24a, Or2a, Or30a, Or33a, Or33b, Or33c, Or35a, Or42a, Or42b, Or43a, Or43b, Or45a, Or45b, Or46a,
Or47a, Or47b, Or49a, Or49b, Or56a, Or59a, Or59b, Or59c, Or63a, Or65a, Or65b, Or65c, Or67a, Or67b, Or67c, Or67d, Or69a, Or71a, Or74a, Or7a, Or82a, Or83a, Or83c, Or85a, Or85b,
Or85c, Or85d, Or85e, Or85f, Or88a, Or92a, Or94b, Or98a, Or98b, Or9a, Orco, OS9, Oseg4, Pdk1, pdm3, Pdp1, peb, Pka-C1, PlexB, ppk10, ppk13, ppk23, ppk25, ppk28, ppk29,
pros, rn, robo1, robo2, robo3, Root, sano, sbb, shep, Sik2, SKIP, Slob, Snmp1, sNPF, sNPF-R, tai, Ten-a, Ten-m, ths, TkR99D, Tmc, TrpA1, Trpgamma, trpl, Ube3a,
unc-4, VGlut, Xbp1

Identifier: FBbt:00005922
Parent terms: is a sensory neuron; is a chemosensory system neuron
Child terms with annotated genes: olfactory receptor neuron (148); gustatory receptor neuron (118); adult Dh44 neuron of pars intercerebralis (8); pheromone-sensing neuron (30); carbon dioxide sensitive neuron (5)
